Structure: sensillum of sacculus chamber III
Species: Drosophila melanogaster
Database: Alliance of Genome Resources curated wild-type expression
Description: Sensillum of chamber III of the sacculus of the antenna (Shanbhag et al., 1995). The sensilla are double-walled and bear alternating longitudinal grooves and ridges for three-quarters of their length from the tip (Shanbhag et al., 1995). It houses the dendrites of two sensory neurons, expressing Ir64a and Amt/Rh50 (Shanbhag et al., 1995; Vulpe et al., 2021).
Identifier: FBbt:00004180
Synonyms: coeloconic sensillum of sacculus; grooved sensillum of sacculus; GS; saccular coeloconic sensillum; sensillum coeloconicum of sacculus
Parent terms: is a eo-type sensillum; is a sensillum of sacculus; part of chamber III of sacculus

Genes expressed here (3):
- Amt (Ammonium transporter): (adult stage, RNA in situ) PMID:25412082; (adult stage, in situ reporter) PMID:25412082
- Ir64a (Ionotropic receptor 64a): (adult stage, in situ reporter) PMID:21085119
- Ir8a (Ionotropic receptor 8a): (adult stage, immunohistochemistry) PMID:21220098; (adult stage, in situ reporter) PMID:21940430
